# Ptpn11

Organism: Mus musculus
Source: miEAA, miRTarBase mature

microRNAs (6):
- mmu-miR-149-5p
- mmu-miR-17-5p
- mmu-miR-181a-5p
- mmu-miR-3964
- mmu-miR-425-5p
- mmu-miR-541-5p
